microRNA set: regulation of tau-protein kinase activity
Species: Homo sapiens
Database: miEAA, miRPathDB GO Biological process mature

microRNAs (1):
hsa-miR-152-3p
